Organism: Homo sapiens
Source: KEA3, PhosphoSitePlus 2021 library
Content: substrates from PhosphoSitePlus

Substrates (4):
USP25, DTNBP1, COIL, BANF1

Kinase: VRK2 (VRK serine/threonine kinase 2)
